# irf4

Organism: Homo sapiens
Source: Harmonizome dataset GeneRIF Biological Term Annotations
Set type: biological term
Association: gene-biological term associations from literature-supported statements describing functions of genes
Measurement: association by literature curation

interferon regulatory factor 4. The protein encoded by this gene belongs to the IRF (interferon regulatory factor) family of transcription factors, characterized by an unique tryptophan pentad repeat DNA-binding domain. The IRFs are important in the regulation of interferons in response to infection by virus, and in the regulation of interferon-inducible genes. This family member is lymphocyte specific and negatively regulates Toll-like-receptor (TLR) signaling that is central to the activation of innate and adaptive immune systems. A chromosomal translocation involving this gene and the IgH locus, t(6;14)(p25;q32), may be a cause of multiple myeloma. Alternatively spliced transcript variants have been found for this gene. [provided by RefSeq, Aug 2010] (NCBI Entrez Gene Database, 3662)

Genes (41):
AKT1, BCL2, CCL18, CD40, CD68, CEBPB, CRBN, EXOC2, FAIM, HERC2, IFNB1, IGF1, IGH, IL10, IL17A, IL2, IL4, IL9, IRF4, IRF5, IRF8, LMO2, MAP3K7, MC1R, MIR125B1,
MIR126, MIR223, MIR365A, MYC, NFATC2, PPARG, PPARGC1A, PRDM1, REL, SLC24A4, SPIB, SRC, STAT1, STAT6, TSPO, TYR
